# positive regulation of mesenchymal cell proliferation (GO:0002053)

Organism: Homo sapiens
Source: miEAA, GO Annotations indirect mature

microRNAs (268):
hsa-miR-34a-3p, hsa-miR-24-3p, hsa-miR-4289, hsa-miR-6805-3p, hsa-miR-203a-5p, hsa-miR-7162-3p, hsa-miR-125a-5p, hsa-miR-30a-3p, hsa-miR-30d-3p, hsa-miR-7161-5p, hsa-miR-148a-5p, hsa-miR-4438, hsa-miR-130b-3p, hsa-miR-6884-3p, hsa-let-7f-2-3p, hsa-miR-4662b, hsa-miR-8485, hsa-miR-519a-3p, hsa-miR-130b-5p, hsa-miR-155-5p, hsa-miR-7159-5p, hsa-miR-7-5p, hsa-let-7a-5p, hsa-miR-2682-5p, hsa-miR-1323,
hsa-miR-6777-3p, hsa-miR-1-3p, hsa-miR-125a-3p, hsa-miR-6832-5p, hsa-miR-4668-5p, hsa-miR-16-5p, hsa-miR-181c-5p, hsa-miR-370-3p, hsa-miR-5691, hsa-miR-329-3p, hsa-miR-622, hsa-miR-375-3p, hsa-miR-8074, hsa-miR-3065-5p, hsa-miR-92a-3p, hsa-miR-6507-3p, hsa-miR-142-5p, hsa-miR-5590-3p, hsa-miR-335-5p, hsa-miR-592, hsa-miR-514a-3p, hsa-miR-548o-3p, hsa-miR-1304-5p, hsa-miR-7849-3p, hsa-miR-599,
hsa-miR-4295, hsa-miR-4647, hsa-miR-1180-3p, hsa-miR-30c-5p, hsa-miR-4796-3p, hsa-miR-1294, hsa-miR-1185-1-3p, hsa-miR-320b, hsa-miR-204-5p, hsa-miR-20b-5p, hsa-miR-373-3p, hsa-miR-449c-5p, hsa-miR-889-5p, hsa-miR-3919, hsa-miR-450a-5p, hsa-miR-6893-5p, hsa-miR-595, hsa-miR-29a-3p, hsa-miR-93-5p, hsa-miR-101-5p, hsa-miR-92a-2-5p, hsa-miR-655-3p, hsa-let-7c-5p, hsa-miR-526b-3p, hsa-miR-512-5p,
hsa-miR-124-3p, hsa-miR-487b-3p, hsa-miR-514b-5p, hsa-miR-302d-3p, hsa-miR-586, hsa-miR-484, hsa-miR-4426, hsa-miR-4432, hsa-miR-34b-5p, hsa-miR-4510, hsa-miR-3159, hsa-miR-582-5p, hsa-miR-4699-3p, hsa-miR-655-5p, hsa-miR-151a-5p, hsa-miR-377-5p, hsa-miR-206, hsa-miR-4324, hsa-miR-135b-5p, hsa-miR-21-5p, hsa-miR-130a-3p, hsa-miR-606, hsa-miR-92b-3p, hsa-miR-6873-3p, hsa-miR-1253,
hsa-miR-605-5p, hsa-miR-519e-5p, hsa-miR-1910-3p, hsa-miR-222-3p, hsa-let-7g-5p, hsa-miR-211-5p, hsa-miR-4762-5p, hsa-miR-136-5p, hsa-miR-16-2-3p, hsa-miR-34a-5p, hsa-miR-9-5p, hsa-miR-371a-3p, hsa-miR-519c-3p, hsa-miR-4753-3p, hsa-miR-6806-5p, hsa-miR-516a-5p, hsa-miR-33b-5p, hsa-let-7f-5p, hsa-miR-320a-3p, hsa-miR-150-5p, hsa-miR-6758-3p, hsa-miR-6817-3p, hsa-miR-513c-5p, hsa-miR-26a-5p, hsa-miR-519d-3p,
hsa-miR-6833-3p, hsa-miR-25-3p, hsa-miR-203a-3p, hsa-miR-126-5p, hsa-miR-451a, hsa-miR-429, hsa-miR-505-3p, hsa-miR-519b-3p, hsa-miR-3666, hsa-miR-106a-5p, hsa-miR-653-5p, hsa-let-7i-5p, hsa-miR-19b-2-5p, hsa-miR-372-3p, hsa-miR-3910, hsa-miR-455-3p, hsa-miR-6758-5p, hsa-miR-324-3p, hsa-miR-548au-3p, hsa-miR-20a-5p, hsa-miR-454-3p, hsa-miR-4691-5p, hsa-miR-548ah-5p, hsa-miR-551b-5p, hsa-miR-6770-5p,
hsa-miR-3157-5p, hsa-miR-6867-5p, hsa-miR-488-3p, hsa-miR-495-3p, hsa-miR-18a-5p, hsa-miR-302a-5p, hsa-miR-1248, hsa-miR-500a-5p, hsa-miR-92a-1-5p, hsa-miR-323a-3p, hsa-miR-98-5p, hsa-miR-125b-5p, hsa-miR-409-3p, hsa-miR-6809-3p, hsa-miR-4677-3p, hsa-miR-221-3p, hsa-miR-610, hsa-miR-449b-5p, hsa-miR-574-5p, hsa-miR-1183, hsa-miR-3714, hsa-miR-301b-3p, hsa-miR-5009-3p, hsa-miR-544b, hsa-miR-184,
hsa-miR-1200, hsa-miR-744-5p, hsa-miR-17-5p, hsa-miR-7110-3p, hsa-miR-6818-5p, hsa-miR-140-5p, hsa-miR-570-3p, hsa-miR-19b-3p, hsa-miR-6856-5p, hsa-miR-212-3p, hsa-miR-5196-3p, hsa-miR-494-3p, hsa-miR-196a-5p, hsa-miR-1276, hsa-miR-615-3p, hsa-miR-7151-3p, hsa-miR-105-5p, hsa-miR-5688, hsa-miR-630, hsa-miR-145-5p, hsa-miR-23a-3p, hsa-miR-25-5p, hsa-miR-202-5p, hsa-miR-135a-5p, hsa-miR-378a-3p,
hsa-miR-6808-5p, hsa-miR-3133, hsa-let-7d-5p, hsa-miR-106b-5p, hsa-miR-33a-3p, hsa-miR-4691-3p, hsa-miR-199a-5p, hsa-miR-4316, hsa-miR-514b-3p, hsa-miR-4732-5p, hsa-miR-185-5p, hsa-miR-3978, hsa-miR-423-5p, hsa-let-7b-5p, hsa-miR-6765-5p, hsa-miR-548u, hsa-miR-203b-3p, hsa-miR-3194-3p, hsa-miR-1827, hsa-miR-940, hsa-miR-148a-3p, hsa-miR-6086, hsa-miR-1247-5p, hsa-miR-362-3p, hsa-miR-34b-3p,
hsa-miR-590-5p, hsa-miR-147a, hsa-miR-524-5p, hsa-miR-223-3p, hsa-miR-301a-3p, hsa-miR-5197-5p, hsa-miR-338-5p, hsa-miR-138-5p, hsa-miR-19a-3p, hsa-miR-4797-5p, hsa-miR-196b-5p, hsa-miR-302b-3p, hsa-miR-449a, hsa-miR-501-5p, hsa-miR-216a-5p, hsa-miR-4768-5p, hsa-miR-3200-5p, hsa-miR-186-5p, hsa-miR-4793-5p, hsa-miR-515-5p, hsa-miR-548c-3p, hsa-miR-7158-3p, hsa-miR-4693-5p, hsa-miR-33a-5p, hsa-miR-30d-5p,
hsa-miR-506-3p, hsa-miR-29b-3p, hsa-let-7e-5p, hsa-miR-4649-3p, hsa-miR-3609, hsa-miR-19b-1-5p, hsa-miR-520a-3p, hsa-miR-34c-5p, hsa-miR-6511a-5p, hsa-miR-6792-3p, hsa-miR-146a-5p, hsa-miR-1185-2-3p, hsa-miR-129-2-3p, hsa-miR-23b-5p, hsa-miR-101-3p, hsa-miR-30e-3p, hsa-miR-561-3p, hsa-miR-195-3p
